Organism: Homo sapiens
Source: Enrichr library Enrichr Users Contributed Lists 2020
Set type: gene lists contributed by users
Resource: https://maayanlab.cloud/Enrichr

Genes (15):
CEBPB, PAX5, SNAI2, RUNX1, OTX2, NFIC, ERG, PRDM1, SP2, EGR1, CEBPA, SMAD4, SPI1, PPARG, GABPA

Set: TF OF H3.2C
